Organism: Homo sapiens
Source: miEAA, NPInter mature

microRNAs (6):
- hsa-miR-361-3p
- hsa-miR-3161
- hsa-miR-206
- hsa-miR-654-3p
- hsa-miR-1-3p
- hsa-miR-613

microRNA set: BCL6B
